InterPro Predicted Protein Domain Annotations
Organism: Homo sapiens
Source: Harmonizome
Protein domains predicted for gene products based on sequence similarity to known domain signatures

Mitochondrial distribution/morphology family 35/apoptosis: TRIAP1
Protein of unknown function DUF953, thioredoxin-like: TXNDC17
Small nuclear RNA activating complex subunit 2-like: SNAPC2
Ankyrin repeat domain-containing protein 23: ANKRD23
R3H-associated N-terminal domain: R3HDM4
Drebrin-like protein: DBNL
DNA/RNA-binding protein Alba-like: POP7, RPP25, RPP25L
PRC-barrel-like: CAMSAP1, CAMSAP2, CAMSAP3
CXC domain: EZH1, EZH2
Synapsin: SYN1, SYN2, SYN3
Transcription factor SOX-11: SOX11
2-deoxynucleoside 5-phosphate N-hydrolase 1, DNPH1: DNPH1
Autophagy-related protein 16: ATG16L1, ATG16L2
Matrix metalloproteinase-17: MMP17
Transcription factor IIIC, 90kDa subunit, N-terminal: GTF3C4
Cytochrome c oxidase, subunit 8: COX8A, COX8C
Activating transcription factor 7-interacting protein: ATF7IP, ATF7IP2
Schlafen family member 14: SLFN14
Putative S-adenosyl-L-methionine-dependent methyltransferase MidA: NDUFAF7
Diphthamide synthesis DHP2, eukaryotic: DPH2
Gcp-like domain: OSGEP, OSGEPL1
Mas-related G protein-coupled receptor X2: MRGPRX2
Histone deacetylase class II, eukaryotic: HDAC4, HDAC5, HDAC7, HDAC9
DDT domain superfamily: BAZ1A, BAZ1B, BAZ2A, BAZ2B, BPTF
Phox-associated domain: SNX13, SNX14, SNX19, SNX25
Period circadian-like, C-terminal: PER1, PER2, PER3
Primary ciliary dyskinesia protein 1: CFAP221
DNA polymerase delta, subunit 4: POLD4
Protein KASH5: KASH5
Pancreatic hormone: PPY
